mesonephros development (GO:0001823)
Rattus norvegicus, miEAA, GO Annotations indirect mature

microRNAs (1):
rno-miR-30b-5p
